Organism: Xenopus tropicalis
Source: Gene Ontology annotations
Aspect: biological process
Evidence codes: IBA biological aspect of ancestor

Genes annotated directly (2):
- zp3 (provisional ortholog of zona pellucida glycoprotein 3): involved in, IBA
- zp3.2 (zona pellucida glycoprotein 3 gene 2): involved in, IBA

GO term: egg coat formation
Construction of an egg coat, a specialized extracellular matrix that surrounds the ovum of animals. The egg coat provides structural support and can play an essential role in oogenesis, fertilization and early development.
Identifier: GO:0035803
Parent terms: is a cellular process involved in reproduction in multicellular organism; part of oogenesis
